# CREBZF

Organism: Homo sapiens
Source: Harmonizome dataset Pathway Commons Protein-Protein Interactions
Set type: interacting protein
Association: protein-protein associations from low-throughput or high-throughput protein-protein interaction data
Measurement: association by data aggregation

CREB/ATF bZIP transcription factor.  (NCBI Entrez Gene Database, 58487)

Genes (21):
- ZNF512B (zinc finger protein 512B)
- CREB5 (cAMP responsive element binding protein 5)
- XBP1 (X-box binding protein 1)
- TP53 (tumor protein p53)
- TAF4 (TATA-box binding protein associated factor 4)
- ELAVL1 (ELAV like RNA binding protein 1)
- UBC (ubiquitin C)
- ESRRG (estrogen related receptor gamma)
- E2F1 (E2F transcription factor 1)
- CREB3 (cAMP responsive element binding protein 3)
- JUN (Jun proto-oncogene, AP-1 transcription factor subunit)
- SIRT1 (sirtuin 1)
- ATF4 (activating transcription factor 4)
- HCFC1 (host cell factor C1)
- PPARGC1A (PPARG coactivator 1 alpha)
- ATF6 (activating transcription factor 6)
- TAF1 (TATA-box binding protein associated factor 1)
- NFE2L1 (NFE2 like bZIP transcription factor 1)
- ATF6B (activating transcription factor 6 beta)
- CREB3L3 (cAMP responsive element binding protein 3 like 3)
- NFE2 (nuclear factor, erythroid 2)

Link: http://www.ncbi.nlm.nih.gov/gene/58487
